Set: prostatic hypertrophy
Species: Homo sapiens
Database: Harmonizome dataset DISEASES Text-mining Gene-Disease Association Evidence Scores
Set type: disease
Association: gene-disease associations from automated text-mining of biomedical literature
Measurement: association by text-mining

Genes (99):
- KLK3 (kallikrein related peptidase 3)
- ACP3 (acid phosphatase 3)
- ADRA1A (adrenoceptor alpha 1A)
- AR (androgen receptor)
- ADRA1D (adrenoceptor alpha 1D)
- GNRH1 (gonadotropin releasing hormone 1)
- TUBD1 (tubulin delta 1)
- SHBG (sex hormone binding globulin)
- HSD17B7 (hydroxysteroid 17-beta dehydrogenase 7)
- PDE5A (phosphodiesterase 5A)
- XPNPEP3 (X-prolyl aminopeptidase 3)
- RPSA (ribosomal protein SA)
- PSAT1 (phosphoserine aminotransferase 1)
- XPNPEP2 (X-prolyl aminopeptidase 2)
- FOLH1 (folate hydrolase 1)
- DHX15 (DEAH-box helicase 15)
- CAVIN2 (caveolae associated protein 2)
- MSMB (microseminoprotein beta)
- SMAD9 (SMAD family member 9)
- C12orf57 (chromosome 12 open reading frame 57)
- ESR1 (estrogen receptor 1)
- IRS4 (insulin receptor substrate 4)
- DLX1 (distal-less homeobox 1)
- CASK (calcium/calmodulin dependent serine protein kinase)
- EEF1A1 (eukaryotic translation elongation factor 1 alpha 1)
- DBT (dihydrolipoamide branched chain transacylase E2)
- FGF2 (fibroblast growth factor 2)
- ANO7L1 (anoctamin 7 like 1 (pseudogene))
- GREB1 (growth regulating estrogen receptor binding 1)
- SIRPA (signal regulatory protein alpha)
- CYTL1 (cytokine like 1)
- BRS3 (bombesin receptor subtype 3)
- CLDN8 (claudin 8)
- PEBP1 (phosphatidylethanolamine binding protein 1)
- RREB1 (ras responsive element binding protein 1)
- SRD5A2 (steroid 5 alpha-reductase 2)
- GAS6 (growth arrest specific 6)
- CDH6 (cadherin 6)
- DHRS9 (dehydrogenase/reductase 9)
- CDH13 (cadherin 13)
- ADRA1B (adrenoceptor alpha 1B)
- ZFX (zinc finger protein X-linked)
- CLDN4 (claudin 4)
- MAPK7 (mitogen-activated protein kinase 7)
- SMC1A (structural maintenance of chromosomes 1A)
- RASSF1 (Ras association domain family member 1)
- LGALS8 (galectin 8)
- ZFY (zinc finger protein Y-linked)
- GSTP1 (glutathione S-transferase pi 1)
- CXCL5 (C-X-C motif chemokine ligand 5)
- NMB (neuromedin B)
- CLCN6 (Cl-/H+ antiporter 6)
- PGR (progesterone receptor)
- DAPK1 (death associated protein kinase 1)
- WNT11 (Wnt family member 11)
- SMTN (smoothelin)
- ALPG (alkaline phosphatase, germ cell)
- ALPP (alkaline phosphatase, placental)
- ALPL (alkaline phosphatase, biomineralization associated)
- SLC50A1 (solute carrier family 50 member 1)
- SCGB1A1 (secretoglobin family 1A member 1)
- HGF (hepatocyte growth factor)
- FDX1 (ferredoxin 1)
- GRP (gastrin releasing peptide)
- RSPO1 (R-spondin 1)
- XPNPEP1 (X-prolyl aminopeptidase 1)
- RNF112 (ring finger protein 112)
- CXCL6 (C-X-C motif chemokine ligand 6)
- MTSS1 (MTSS I-BAR domain containing 1)
- PEG10 (paternally expressed 10)
- TAF8 (TATA-box binding protein associated factor 8)
- TSG101 (tumor susceptibility 101)
- PRDM2 (PR/SET domain 2)
- PRDM16 (PR/SET domain 16)
- IGFBP2 (insulin like growth factor binding protein 2)
- PAOX (polyamine oxidase)
- CXCR6 (C-X-C motif chemokine receptor 6)
- ZNF77 (zinc finger protein 77)
- FKBP5 (FKBP prolyl isomerase 5)
- TGFA (transforming growth factor alpha)
- NIPBL (NIPBL cohesin loading factor)
- F3 (coagulation factor III, tissue factor)
- FHIT (fragile histidine triad diadenosine triphosphatase)
- ACE (angiotensin I converting enzyme)
- HPR (haptoglobin-related protein)
- FPR1 (formyl peptide receptor 1)
- CHGA (chromogranin A)
- BMP2 (bone morphogenetic protein 2)
- PDPN (podoplanin)
- CXCL12 (C-X-C motif chemokine ligand 12)
- EGR2 (early growth response 2)
- IGFBP3 (insulin like growth factor binding protein 3)
- TAS1R3 (taste 1 receptor member 3)
- NAT1 (N-acetyltransferase 1)
- PI3 (peptidase inhibitor 3)
- CKB (creatine kinase B)
- CYP2C8 (cytochrome P450 family 2 subfamily C member 8)
- COL1A2 (collagen type I alpha 2 chain)
- ENO2 (enolase 2)
